PMC4026703 F1
Homo sapiens, Enrichr library PFOCR Pathways 2023

Study: PMC4026703
Set type: genes read from a pathway figure of a published paper
Resource: https://pfocr.wikipathways.org/

Genes (12):
- TFR2 (transferrin receptor 2)
- GDF15 (growth differentiation factor 15)
- TWSG1 (twisted gastrulation BMP signaling modulator 1)
- MTOR (mechanistic target of rapamycin kinase)
- IL6 (interleukin 6)
- EGF (epidermal growth factor)
- BMP6 (bone morphogenetic protein 6)
- TMPRSS6 (transmembrane serine protease 6)
- HGF (hepatocyte growth factor)
- SMAD5 (SMAD family member 5)
- SMAD1 (SMAD family member 1)
- HFE (homeostatic iron regulator)
